Organism: Homo sapiens
Source: Harmonizome dataset GO Biological Process Annotations 2015
Set type: biological process

Genes (53):
POLD2, SYCP1, TEX12, REV1, LIG3, RFC3, POLK, POLE4, SPATA22, TENT4A, POLD1, PCLAF, CENPF, POLB, POLQ, PRIMPOL, FAAP20, POLL, WRNIP1, TERT, POLG, REV3L, POLA1, POLE2, POLG2,
POLD4, CDKN2D, PCNA, POLI, TK1, POLM, POLA2, POLE, NEXMIF, CCN2, DNTT, CHRAC1, LIN9, WRN, POLE3, POLN, TENT4B, POLH, SPRTN, POLD3, PHB1, VCP, DTL, LIG1, LIG4,
SIRT1, TK2, MYBBP1A

Gene set: dna biosynthetic process
The cellular DNA metabolic process resulting in the formation of DNA, deoxyribonucleic acid, one of the two main types of nucleic acid, consisting of a long unbranched macromolecule formed from one or two strands of linked deoxyribonucleotides, the 3'-phosphate group of each constituent deoxyribonucleotide being joined in 3',5'-phosphodiester linkage to the 5'-hydroxyl group of the deoxyribose moiety of the next one. (Gene Ontology, GO_0071897)
Link: http://amigo.geneontology.org/amigo/term/GO:0071897
